Trigonella foenum-graecum: curated Gene Ontology annotations
Source: UniProt-GOA
Evidence codes: EXP inferred from experiment; IDA direct assay

oxidoreductase activity, acting on paired donors, with incorporation or reduction of molecular oxygen (molecular function, GO:0016705)
- CYP72A613 (Cytochrome P450 CYP72A613): enables, IDA PMID:31324795
- CYP90B51 (Cholesterol 22-monohydroxylase CYP90B51): enables, IDA PMID:31324795
- CYP90B50 (Cholesterol 16,22-dihydroxylase CYP90G4): enables, IDA PMID:31324795
- CYP82J17 (Cytochrome P450 CYP82J17): enables, IDA PMID:31324795

cholesterol metabolic process (biological process, GO:0008203)
- CYP72A613: involved in, IDA PMID:31324795
- CYP90B51: involved in, IDA PMID:31324795
- CYP90B50: involved in, IDA PMID:31324795
- CYP82J17: involved in, IDA PMID:31324795

saponin biosynthetic process (biological process, GO:0016135)
- CYP72A613: involved in, IDA PMID:31324795
- CYP90B50: involved in, IDA PMID:31324795
- CYP82J17: involved in, IDA PMID:31324795

steroid biosynthetic process (biological process, GO:0006694)
- CYP72A613: involved in, IDA PMID:31324795
- CYP90B51: involved in, IDA PMID:31324795
- CYP90B50: involved in, IDA PMID:31324795
- CYP82J17: involved in, IDA PMID:31324795

Golgi apparatus (cellular component, GO:0005794)
- MSR (Protein MANNAN SYNTHESIS-RELATED): located in, IDA PMID:22966747

Golgi membrane (cellular component, GO:0000139)
- MSR: located in, EXP PMID:22966747
